microRNA set: RBM19
Species: Homo sapiens
Database: miEAA, NPInter mature

microRNAs (6):
- hsa-miR-1827
- hsa-miR-214-3p
- hsa-miR-3130-3p
- hsa-miR-3138
- hsa-miR-4277
- hsa-miR-548c-3p
